Organism: Homo sapiens
Source: MSigDB 2026.2.Hs, GO biological process

Members (21):
- PPAT (phosphoribosyl pyrophosphate amidotransferase)
- ADA (adenosine deaminase)
- CAD (carbamoyl-phosphate synthetase 2, aspartate transcarbamylase, and dihydroorotase)
- DHFR (dihydrofolate reductase)
- CMPK1 (cytidine/uridine monophosphate kinase 1)
- HPRT1 (hypoxanthine phosphoribosyltransferase 1)
- TYMS (thymidylate synthetase)
- GART (phosphoribosylglycinamide formyltransferase, phosphoribosylglycinamide synthetase, phosphoribosylaminoimidazole synthetase)
- PAICS (phosphoribosylaminoimidazole carboxylase and phosphoribosylaminoimidazolesuccinocarboxamide synthase)
- UMPS (uridine monophosphate synthetase)
- MTOR (mechanistic target of rapamycin kinase)
- CTPS2 (CTP synthase 2)
- DHODH (dihydroorotate dehydrogenase (quinone))
- GMPS (guanosine monophosphate synthase)
- DHFRP1 (dihydrofolate reductase pseudogene 1)
- APRT (adenine phosphoribosyltransferase)
- CPS1 (carbamoyl-phosphate synthase 1)
- CTPS1 (CTP synthase 1)
- QNG1 (Q-nucleotide N-glycosylase 1)
- PRPS1 (phosphoribosyl pyrophosphate synthetase 1)
- SHMT1 (serine hydroxymethyltransferase 1)

Gene set: GOBP_NUCLEOBASE_BIOSYNTHETIC_PROCESS
nucleobase biosynthetic process
Exact source: GO:0046112
